Gene list: Cyclin, C-terminal domain
Species: Homo sapiens
Database: Harmonizome dataset InterPro Predicted Protein Domain Annotations
Link: https://www.ebi.ac.uk/interpro/entry/IPR004367
Set type: protein domain
Association: protein-protein domain associations by sequence similarity to domain signatures
Measurement: association by computational motif search

Genes (15):
CCNA1 CCNA2 CCNB1 CCNB2 CCNB3 CCND1 CCND2 CCND3 CCNE1 CCNE2 CCNF CCNJ CCNJL CCNL2 CCNO
